Multiple lineage myelodysplasia
Homo sapiens, Human Phenotype Ontology gene annotations

Myelodysplasia with dysplastic changes in two or more of the myeloid lineages: erythroid, granulocytic, megakaryocytic.

Identifier: HP:0012148
Parent terms: is a Myelodysplasia

Genes with this phenotype in their diseases (1):
- RPS14 (ribosomal protein S14): Myelodysplastic syndrome associated with isolated del(5q) chromosome abnormality (ORPHA:86841, occasional)
